Organism: Homo sapiens
Source: Probes & Drugs

Targets (5):
- CAPN1 (calpain 1): inhibitor; biochemical pActivity 7.13
- CTSK (cathepsin K): inhibitor; biochemical pActivity 7.59
- CTSL (cathepsin L): inhibitor; biochemical pActivity 8.36
- GDI1 (GDP dissociation inhibitor 1): biochemical pActivity 6.79
- REP: inhibitor; biochemical pActivity 7.7

Compound: GC-376 free acid
